guanyl ribonucleotide binding
Homo sapiens, miEAA, miRPathDB GO Molecular function mature

microRNAs (15):
hsa-miR-939-5p hsa-miR-6774-3p hsa-miR-3677-3p hsa-miR-6500-5p hsa-miR-214-3p hsa-miR-4520-3p hsa-miR-181c-3p hsa-miR-1233-5p hsa-miR-155-5p hsa-miR-4633-3p hsa-miR-2115-3p hsa-miR-1343-5p hsa-miR-186-5p hsa-miR-18a-5p hsa-miR-6881-5p
